GO term: positive regulation of double-strand break repair via nonhomologous end joining
Species: Rattus norvegicus
Database: Gene Ontology annotations
Description: Any process that activates or increases the frequency, rate or extent of double-strand break repair via nonhomologous end joining.
Identifier: GO:2001034
Synonyms: positive regulation of NHEJ
Parent terms: is a positive regulation of double-strand break repair; is a regulation of double-strand break repair via nonhomologous end joining
Regulates: positively regulates double-strand break repair via nonhomologous end joining
Aspect: biological process
Evidence codes: IEA electronic annotation; IMP mutant phenotype; ISO sequence orthology; ISS sequence or structural similarity

Genes annotated directly (5):
- Kdm4d (lysine demethylase 4D): acts upstream of or within, ISO
- Kmt5b (lysine methyltransferase 5B): involved in, ISS; IEA; ISO
- Kmt5c (lysine methyltransferase 5C): involved in, ISS; IEA; ISO
- Top2b (DNA topoisomerase II beta): involved in, IMP PMID:22019940
- Wrap53 (WD repeat containing, antisense to TP53): involved in, ISS; IEA; ISO

Genes annotated directly: involved in, IEA; ISO (4):
Pnkp, Rif1, Smchd1, Parp3

Genes annotated directly: involved in, ISO (8):
- Cyren (cell cycle regulator of NHEJ)
- Fh (fumarate hydratase)
- Mad2l2 (mitotic arrest deficient 2 like 2)
- Prkdc (protein kinase, DNA-activated, catalytic subunit)
- Setmar (SET and mariner transposase domain methyltransferase)
- Shld1 (shieldin complex subunit 1)
- Shld2 (shieldin complex subunit 2)
- Shld3 (shieldin complex subunit 3)
